Organism: Mus musculus
Source: MSigDB 2026.2.Mm, Mammalian Phenotype Ontology

Members (23):
Adgrg6, B4gat1, Clp1, Cnr1, Cntn1, Crppa, Crtac1, Dscam, Ephb1, Erbb2, Erbb3, Fbxo45, Hspa5, Megf8, Nr2e1, Nrg1, Ntrk2, Pex10, Ror1, Sema3a, Sema3f, Shtn1, Sox10

Gene list: MP_ABNORMAL_AXON_FASCICULATION
anomaly in the process by which axons form into nerve fiber bundles
Exact source: MP:0009450
